Disease: Bardet-Biedl syndrome 5
Species: Homo sapiens
Database: Rat Genome Database disease ontology annotations
Description: A Bardet-Biedl syndrome that has material basis in homozygous mutation in the BBS5 gene on chromosome 2q31.
Identifier: DOID:0110127
Synonyms: BBS5; BBS5-related condition
Parent terms: is a Bardet-Biedl syndrome
Evidence codes: IAGP association of genotype and phenotype; ISS sequence or structural similarity

Genes annotated directly (1):
- BBS5 (Bardet-Biedl syndrome 5): IAGP from ClinVar; IAGP from OMIM; IAGP from ClinVar PMID:11342895; 8 more
